# WP231 TNF alpha Signaling Pathway

Organism: Homo sapiens
Source: miEAA, miRWalk Pathways mature

microRNAs (151):
hsa-miR-222-3p hsa-miR-340-3p hsa-miR-125b-5p hsa-miR-124-3p hsa-miR-1-3p hsa-miR-940 hsa-miR-877-5p hsa-miR-195-5p hsa-miR-100-5p hsa-miR-203a-3p hsa-let-7g-5p hsa-miR-128-3p hsa-miR-491-5p hsa-miR-143-3p hsa-miR-221-3p hsa-miR-423-5p hsa-miR-146b-5p hsa-miR-365a-3p hsa-miR-370-3p hsa-miR-197-3p hsa-miR-339-5p hsa-miR-146a-5p hsa-miR-320b hsa-miR-210-3p hsa-miR-296-3p
hsa-miR-93-5p hsa-miR-145-5p hsa-miR-1180-3p hsa-let-7e-5p hsa-miR-25-3p hsa-miR-3943 hsa-miR-151a-5p hsa-miR-760 hsa-miR-1301-3p hsa-miR-501-5p hsa-miR-1226-5p hsa-miR-423-3p hsa-miR-302a-3p hsa-miR-361-3p hsa-miR-337-3p hsa-miR-133a-3p hsa-miR-324-5p hsa-miR-10a-5p hsa-miR-20a-5p hsa-miR-200c-3p hsa-miR-433-3p hsa-miR-331-3p hsa-miR-3200-3p hsa-let-7f-5p hsa-miR-122-5p
hsa-miR-125a-3p hsa-miR-375-3p hsa-miR-186-5p hsa-miR-342-3p hsa-miR-361-5p hsa-miR-935 hsa-miR-192-5p hsa-miR-30e-5p hsa-let-7a-5p hsa-miR-193b-3p hsa-miR-769-3p hsa-miR-27b-3p hsa-miR-769-5p hsa-miR-16-5p hsa-miR-1226-3p hsa-miR-29c-3p hsa-miR-450a-5p hsa-miR-28-5p hsa-miR-378a-3p hsa-miR-194-5p hsa-miR-26a-5p hsa-miR-218-5p hsa-miR-92a-1-5p hsa-miR-424-5p hsa-miR-302d-3p
hsa-miR-302c-3p hsa-miR-10b-5p hsa-miR-149-5p hsa-miR-421 hsa-miR-29a-3p hsa-miR-512-3p hsa-miR-15b-5p hsa-miR-26b-5p hsa-miR-183-5p hsa-miR-937-3p hsa-miR-101-3p hsa-miR-766-3p hsa-miR-320a-3p hsa-miR-9-5p hsa-miR-34a-5p hsa-miR-877-3p hsa-miR-374b-5p hsa-miR-652-3p hsa-miR-324-3p hsa-miR-138-5p hsa-miR-215-5p hsa-miR-484 hsa-miR-181a-5p hsa-mir-491 hsa-miR-17-5p
hsa-miR-223-3p hsa-miR-98-5p hsa-miR-302b-3p hsa-miR-483-5p hsa-miR-23b-3p hsa-miR-346 hsa-miR-30e-3p hsa-miR-22-3p hsa-miR-21-5p hsa-miR-204-5p hsa-miR-148b-3p hsa-miR-103a-3p hsa-miR-296-5p hsa-miR-214-3p hsa-miR-15a-5p hsa-let-7c-5p hsa-miR-106b-5p hsa-miR-125a-5p hsa-miR-27a-3p hsa-miR-874-3p hsa-miR-19a-3p hsa-miR-30d-5p hsa-let-7b-5p hsa-miR-151a-3p hsa-miR-19b-1-5p
hsa-miR-199a-3p hsa-miR-1229-3p hsa-miR-142-3p hsa-miR-7-5p hsa-miR-132-3p hsa-miR-196a-5p hsa-miR-141-3p hsa-miR-330-5p hsa-miR-30c-5p hsa-miR-451a hsa-miR-140-3p hsa-miR-92a-3p hsa-miR-30a-5p hsa-miR-615-3p hsa-miR-155-5p hsa-miR-216b-5p hsa-miR-199a-5p hsa-miR-425-5p hsa-miR-33a-5p hsa-miR-92b-3p hsa-miR-504-5p hsa-miR-200a-3p hsa-miR-149-3p hsa-miR-335-5p hsa-miR-24-3p
hsa-miR-185-5p
